GO term: centrosome-templated microtubule nucleation
Species: Homo sapiens
Database: Gene Ontology annotations
Description: The 'de novo' formation of a microtubule, in which tubulin heterodimers form metastable oligomeric aggregates from the centrosome.
Identifier: GO:0090222
Parent terms: is a microtubule nucleation by microtubule organizing center
Aspect: biological process
Evidence codes: IBA biological aspect of ancestor; IEA electronic annotation; IMP mutant phenotype

Genes annotated directly (2):
- CEP192 (centrosomal protein 192): involved in, IMP (happens during mitotic cell cycle) PMID:17980596; IEA
- NIN (ninein): involved in, IBA
